microRNA set: endosome transport via multivesicular body sorting pathway (GO:0032509)
Species: Homo sapiens
Database: miEAA, GO Annotations indirect mature

microRNAs (188):
hsa-miR-149-3p, hsa-miR-548j-3p, hsa-miR-4659b-3p, hsa-miR-30b-3p, hsa-miR-544b, hsa-miR-10a-5p, hsa-miR-3622a-3p, hsa-miR-1228-5p, hsa-miR-377-5p, hsa-miR-3929, hsa-miR-548o-3p, hsa-miR-4659a-3p, hsa-miR-1-3p, hsa-miR-4668-5p, hsa-miR-555, hsa-miR-4778-3p, hsa-miR-6893-5p, hsa-miR-7847-3p, hsa-miR-548am-3p, hsa-miR-6854-5p, hsa-miR-6748-3p, hsa-miR-4468, hsa-miR-4775, hsa-miR-888-5p, hsa-miR-4470,
hsa-miR-181c-5p, hsa-miR-6760-3p, hsa-miR-548bb-3p, hsa-miR-8064, hsa-miR-500a-3p, hsa-miR-2467-5p, hsa-miR-3606-5p, hsa-miR-6516-5p, hsa-miR-548g-5p, hsa-miR-6785-5p, hsa-miR-593-3p, hsa-miR-7106-5p, hsa-miR-7854-3p, hsa-miR-548f-5p, hsa-miR-223-3p, hsa-miR-3622b-3p, hsa-miR-548aj-3p, hsa-miR-548aq-3p, hsa-miR-218-5p, hsa-miR-548aj-5p, hsa-miR-1199-5p, hsa-miR-654-5p, hsa-miR-6818-3p, hsa-miR-6851-5p, hsa-miR-493-5p,
hsa-miR-376a-3p, hsa-miR-616-5p, hsa-miR-548az-5p, hsa-miR-129-5p, hsa-miR-30c-2-3p, hsa-miR-141-5p, hsa-miR-1827, hsa-miR-548ac, hsa-miR-548t-5p, hsa-miR-4722-5p, hsa-miR-548h-3p, hsa-miR-4795-3p, hsa-miR-181d-5p, hsa-miR-6847-3p, hsa-miR-1185-5p, hsa-miR-222-3p, hsa-miR-4421, hsa-miR-3182, hsa-miR-30c-1-3p, hsa-miR-181b-5p, hsa-miR-3689b-3p, hsa-miR-6788-5p, hsa-miR-6780a-5p, hsa-miR-6751-3p, hsa-miR-548ah-3p,
hsa-miR-125b-5p, hsa-miR-3122, hsa-miR-3613-3p, hsa-miR-15a-5p, hsa-miR-6086, hsa-miR-10b-5p, hsa-miR-6500-3p, hsa-miR-548x-5p, hsa-miR-3148, hsa-miR-3609, hsa-miR-34c-3p, hsa-miR-548s, hsa-miR-6849-3p, hsa-miR-548ae-3p, hsa-miR-27b-3p, hsa-miR-432-5p, hsa-miR-3919, hsa-miR-124-3p, hsa-miR-6740-3p, hsa-miR-4756-3p, hsa-miR-3912-5p, hsa-miR-1292-3p, hsa-miR-3190-5p, hsa-miR-3689c, hsa-miR-6799-5p,
hsa-miR-9-5p, hsa-miR-4698, hsa-miR-183-5p, hsa-miR-6758-5p, hsa-miR-7850-5p, hsa-miR-34a-5p, hsa-miR-7160-5p, hsa-miR-7977, hsa-miR-24-3p, hsa-miR-7162-3p, hsa-miR-4684-5p, hsa-miR-26b-5p, hsa-miR-541-3p, hsa-miR-181a-5p, hsa-miR-195-5p, hsa-miR-373-5p, hsa-miR-1273h-5p, hsa-miR-5582-3p, hsa-miR-4303, hsa-miR-6779-5p, hsa-miR-1247-3p, hsa-miR-6880-5p, hsa-miR-6895-3p, hsa-miR-339-5p, hsa-miR-548x-3p,
hsa-miR-6732-3p, hsa-miR-3662, hsa-miR-3689a-3p, hsa-miR-6883-5p, hsa-miR-5699-3p, hsa-miR-186-5p, hsa-miR-4649-3p, hsa-miR-6513-5p, hsa-miR-887-5p, hsa-miR-3913-5p, hsa-miR-1225-3p, hsa-miR-4478, hsa-miR-126-5p, hsa-miR-95-5p, hsa-miR-133a-3p, hsa-miR-7152-5p, hsa-miR-6134, hsa-miR-3646, hsa-miR-6765-3p, hsa-miR-3689d, hsa-miR-16-5p, hsa-miR-383-3p, hsa-miR-3617-3p, hsa-miR-3065-3p, hsa-miR-940,
hsa-miR-552-5p, hsa-miR-1256, hsa-miR-548z, hsa-miR-3120-3p, hsa-miR-6808-5p, hsa-miR-5587-5p, hsa-miR-615-3p, hsa-miR-3614-5p, hsa-miR-4433a-3p, hsa-miR-4452, hsa-miR-133b, hsa-miR-548ah-5p, hsa-miR-4768-3p, hsa-miR-665, hsa-miR-34b-3p, hsa-miR-4728-5p, hsa-miR-3926, hsa-miR-4697-3p, hsa-miR-485-5p, hsa-miR-6499-3p, hsa-miR-1323, hsa-miR-548d-3p, hsa-miR-450a-1-3p, hsa-miR-32-3p, hsa-miR-455-3p,
hsa-miR-500b-3p, hsa-miR-1233-3p, hsa-miR-371b-5p, hsa-miR-93-5p, hsa-miR-4262, hsa-let-7b-5p, hsa-miR-15b-5p, hsa-miR-3924, hsa-miR-6856-5p, hsa-miR-16-1-3p, hsa-miR-183-3p, hsa-miR-145-5p, hsa-miR-6884-5p
